thyroid dyshormonogenesis 6
Xenopus laevis, Alliance of Genome Resources disease annotations

A familial thyroid dyshormonogenesis that has material basis in homozygous or compound heterozygous mutation in DUOX2 on chromosome 15q21.1.

Identifier: DOID:0112189
Synonyms: congenital hypothyroidism due to dyshormonogenesis 6; DUOX2-RELATED CONDITION; DUOX2-RELATED DISORDERS; genetic defect in thyroid hormonogenesis 6; TDH6
Parent terms: is a autosomal recessive disease; is a familial thyroid dyshormonogenesis
Evidence codes: IEA electronic annotation

Associated genes (2):
- duox2.L (dual oxidase 2 L homeolog): implicated via orthology, IEA based on DUOX2 (Hsa)
- duox2.S (dual oxidase 2 S homeolog): implicated via orthology, IEA based on DUOX2 (Hsa)
